dopaminergic PAM neuron 2
Drosophila melanogaster, FlyBase phenotype annotations (phenotypic class, or the anatomical structure affected)

Dopaminergic neuron of the PAM cluster whose axon projects to the anterior layer of the beta' lobe slice 2 (Aso et al., 2014). Its dendrites mainly arborize in the superior medial protocerebrum, with some terminals in the crepine (Aso et al., 2014). There are around 8 neurons of this type in each hemisphere (Aso et al., 2014; Li et al., 2020; Otto et al., 2020). These neurons play an important role in retrieval of alcohol-associated memory (Scaplen et al., 2020).

Identifier: FBbt:00111016
Synonyms: beta'2a DAN; PAM-02; PAM-beta'2a; PAM02
Parent terms: is a adult dopaminergic PAM neuron

Genes whose perturbation gives this phenotype (1):
- mbt (mushroom bodies tiny): mbt<P1> (larval stage) PMID:34125184
